Organism: Mus musculus
Source: miEAA, GO Annotations indirect mature

microRNAs (16):
- mmu-miR-340-5p
- mmu-miR-30e-5p
- mmu-miR-686
- mmu-miR-181a-5p
- mmu-miR-126a-5p
- mmu-miR-324-3p
- mmu-miR-16-5p
- mmu-miR-451a
- mmu-miR-466l-3p
- mmu-miR-7b-5p
- mmu-miR-5101
- mmu-miR-15a-5p
- mmu-miR-362-5p
- mmu-miR-223-3p
- mmu-let-7b-5p
- mmu-miR-297a-5p

microRNA set: retrograde trans-synaptic signaling by trans-synaptic protein complex (GO:0098942)
